Organism: Arabidopsis thaliana
Source: Gene Ontology annotations
Aspect: molecular function
Evidence codes: IBA biological aspect of ancestor; IDA direct assay

Genes annotated directly (2):
- RR22 (response regulator 22): enables, IDA PMID:15356332; IBA
- RR24 (response regulator 24): enables, IBA

GO term: protein histidine phosphatase activity
Catalysis of the reaction: protein histidine phosphate + H2O = protein histidine + phosphate.
Identifier: GO:0101006
Parent terms: is a phosphoprotein phosphatase activity; is a hydrolase activity, acting on phosphorus-nitrogen bonds
